GO term: (3R)-hydroxyacyl-[acyl-carrier-protein] dehydratase activity
Species: Sus scrofa
Database: Gene Ontology annotations
Description: Catalysis of the reaction: a (3R)-hydroxyacyl-[acyl-carrier-protein] = a (2E)-enoyl-[acyl-carrier-protein] + H2O.
Identifier: GO:0019171
Synonyms: 3-hydroxyacyl-[acyl-carrier protein] dehydratase activity; 3-hydroxyacyl-ACP dehydratase activity
Parent terms: is a hydro-lyase activity
Aspect: molecular function
Evidence codes: IBA biological aspect of ancestor; IEA electronic annotation

Genes annotated directly (2):
- FASN (fatty acid synthase): enables, IEA
- HTD2 (hydroxyacyl-thioester dehydratase type 2): enables, IBA
